Organism: Homo sapiens
Source: Harmonizome dataset HMDB Metabolites of Enzymes
Set type: metabolite
Association: protein-metabolite associations by manual literature curation
Measurement: association by literature curation

Genes (34):
APOB CPT2 CPT1A P4HB SLC27A1 MOGAT1 PLB1 MOGAT2 MTTP MGLL CD36 PNPLA4 DGAT1 LIPE CETP LPL LIPG PNLIP CEL LIPF PNLIPRP2 CES1 LIPC APOA1 APOC3
MOGAT3 APOA4 DGAT2 LIPA CPT1B APOE PNPLA3 APOA5 PNLIPRP1

Gene list: TG(22:5(4Z,7Z,10Z,13Z,16Z)/o-18:0/20:4(8Z,11Z,14Z,17Z))
Link: http://www.hmdb.ca/metabolites/HMDB55144
